Eliurus ellermani: curated Gene Ontology annotations
Source: UniProt-GOA
Evidence codes: ISS sequence or structural similarity

mitochondrial inner membrane (cellular component, GO:0005743)
- MT-CYB (Cytochrome b): located in, ISS
